Compounds and their targets, DGIdb
Organism: Homo sapiens

LIPROTAMASE: AMY2A (TTD); PNLIP (TTD); CALCR (TTD)
ANTI-ANGIOPOIETIN MONOCLONAL ANTIBODY AMG 780: ANGPT1 (TTD)
CVX-241: ANGPT2 (TTD)
AMG-780: ANGPT2 (inhibitor; ChEMBL); ANGPT1 (inhibitor; ChEMBL)
FARICIMAB: ANGPT2 (inhibitor; ChEMBL); VEGFA (inhibitor; ChEMBL)
CVX-060: ANGPT2 (inhibitor; ChEMBL, TALC, TTD)
ZANSECIMAB: ANGPT2 (inhibitor; ChEMBL, TTD)
MEDI-3617: ANGPT2 (inhibitor; ChEMBL, TTD)
NESVACUMAB: ANGPT2 (inhibitor; ChEMBL, TTD, TdgClinicalTrial)
VUPANORSEN: ANGPTL3 (TTD); ASGR1 (binder; ChEMBL)
EVINACUMAB: ANGPTL3 (inhibitor; ChEMBL, TTD); LDLR (PharmGKB)
INS(3,4,5,6)P4: ANO1 (blocker; GuideToPharmacology)
CACCINH-A01: ANO1 (blocker; GuideToPharmacology)
SITS: ANO1 (blocker; GuideToPharmacology)
DCDPC: ANO1 (blocker; GuideToPharmacology)
ANI9: ANO1 (inhibitor; GuideToPharmacology)
MONNA: ANO1 (inhibitor; GuideToPharmacology)
CEPHALOSPORIN ANTIBIOTIC: ANPEP (NCI)
MITOFLAXONE: ANPEP (NCI); CSF2 (NCI)
CNGRC PEPTIDE-TNF ALPHA CONJUGATE: ANPEP (TALC)
IP10 C8: ANPEP (TTD)
IP10.C8-1: ANPEP (TTD)
COMPOUND I3 [PMID: 23428964]: ANPEP (inhibitor; GuideToPharmacology)
JFD00064: ANPEP (inhibitor; GuideToPharmacology)
BTB07018: ANPEP (inhibitor; GuideToPharmacology)
OPIORPHIN: ANPEP (inhibitor; GuideToPharmacology)
ST 638: ANXA1 (NCI)
HALOBETASOL: ANXA1 (TEND); AR (DTC); NR3C1 (agonist; ChEMBL, TdgClinicalTrial)
HYDROCORTAMATE: ANXA1 (TEND); NR3C1 (TEND, TTD, TdgClinicalTrial)
DESONIDE: ANXA1 (TEND); NR3C1 (agonist; ChEMBL, TdgClinicalTrial); AR (DTC)
DIANEXIN: ANXA5 (TTD)
ASP8232: AOC3 (TTD)
TIMOLUMAB: AOC3 (antibody; GuideToPharmacology, TTD, TdgClinicalTrial)
VEPALIMOMAB: AOC3 (inhibitor; ChEMBL)
PXS-4681A: AOC3 (inhibitor; GuideToPharmacology)
PXS-4728A: AOC3 (inhibitor; GuideToPharmacology)
ISOVANILLIN: AOX1 (TTD)
GNF-PF-4579: APAF1 (DTC); SMAD3 (DTC); USP1 (DTC)
SJ000244621: APAF1 (DTC); USP1 (DTC)
G-207 virus construct: APBB1 (TTD)
